Organism: Saccharomyces cerevisiae S288C
Source: Saccharomyces Genome Database phenotype annotations

Genes whose perturbation gives this phenotype (6):
- BCK1 (mitogen-activated protein kinase kinase kinase BCK1): null, classical genetics PMID:21231968
- PMT1 (dolichyl-phosphate-mannose-protein mannosyltransferase PMT1): null, classical genetics PMID:21231968
- PMT2 (dolichyl-phosphate-mannose-protein mannosyltransferase PMT2): null, classical genetics PMID:21231968
- PMT4 (dolichyl-phosphate-mannose-protein mannosyltransferase): null, classical genetics PMID:21231968
- PTP2 (tyrosine protein phosphatase PTP2): null, classical genetics PMID:21231968
- SLT2 (mitogen-activated serine/threonine-protein kinase SLT2): null, classical genetics PMID:21231968

Phenotype: resistance to chemicals: decreased (rhodanine 3-acetic acid derivative)
Parent terms: is a resistance to chemicals: decreased
